Set: positive regulation of chondrocyte differentiation
Species: Homo sapiens
Database: Harmonizome dataset GO Biological Process Annotations
Description: Any process that activates or increases the frequency, rate or extent of chondrocyte differentiation. (Gene Ontology, GO_0032332)
Link: http://amigo.geneontology.org/amigo/term/GO:0032332
Set type: biological process
Association: gene-biological process associations from curated gene annotations
Measurement: association by literature curation

Genes (18):
- PKDCC (protein kinase domain containing, cytoplasmic)
- IHH (Indian hedgehog signaling molecule)
- SMAD3 (SMAD family member 3)
- ZBTB16 (zinc finger and BTB domain containing 16)
- RELA (RELA proto-oncogene, NF-kB subunit)
- BMP6 (bone morphogenetic protein 6)
- GLI3 (GLI family zinc finger 3)
- FGF18 (fibroblast growth factor 18)
- HOXD11 (homeobox D11)
- SOX6 (SRY-box transcription factor 6)
- LOXL2 (lysyl oxidase like 2)
- SOX9 (SRY-box transcription factor 9)
- POR (cytochrome p450 oxidoreductase)
- HOXA11 (homeobox A11)
- GDF5 (growth differentiation factor 5)
- RUNX2 (RUNX family transcription factor 2)
- ACVRL1 (activin A receptor like type 1)
- SOX5 (SRY-box transcription factor 5)
